# GOBP_TELOMERE_TETHERING_AT_NUCLEAR_PERIPHERY

Organism: Mus musculus
Source: MSigDB 2026.2.Mm, GO biological process

telomere tethering at nuclear periphery

Members (9):
- Fbxo47 (F-box protein 47)
- Nup160 (nucleoporin 160)
- Sun1 (Sad1 and UNC84 domain containing 1)
- Terb1 (telomere repeat binding bouquet formation protein 1)
- Majin (membrane anchored junction protein)
- Terb2 (telomere repeat binding bouquet formation protein 2)
- Spdya (speedy/RINGO cell cycle regulator family, member A)
- Rad21l (RAD21-like (S. pombe))
- Nup98 (nucleoporin 98)

Exact source: GO:0034398
